Organism: Xenopus laevis
Source: Alliance of Genome Resources disease annotations
Evidence codes: IEA electronic annotation

Associated genes (1):
- tbc1d32.L (TBC1 domain family member 32 L homeolog): implicated via orthology, IEA based on TBC1D32 (Hsa)

Disease: Alsahan-Harris syndrome
A ciliopathy characterized by severe brain defects, including holoprosencephaly and anencephaly, ocular defects including microphthalmia/anophthalmia and cyclopia that has material basis in homozygous or compound heterozygous mutation in the TBC1D32 gene on chromosome 6q22.
Identifier: DOID:0070787
Synonyms: ALHAS
Parent terms: is a autosomal recessive disease; is a ciliopathy
